Organism: Homo sapiens
Source: Probes & Drugs

Targets (6):
- ADORA3 (adenosine A3 receptor): biochemical pActivity 4.89
- SLC6A4 (solute carrier family 6 member 4): biochemical pActivity 5.41
- HTR2A (5-hydroxytryptamine receptor 2A): biochemical pActivity 4.89
- ADORA1 (adenosine A1 receptor): biochemical pActivity 5.51
- OPRK1 (opioid receptor kappa 1): cellular pActivity 5.57
- ADORA2A (adenosine A2a receptor): biochemical pActivity 4.7

Compound: PD205544
